# Trisomy 13

Organism: Homo sapiens
Source: Enrichr library Rare Diseases GeneRIF ARCHS4 Predictions
Set type: genes associated with a disease
Resource: https://www.ncbi.nlm.nih.gov/gene/about-generif

Genes (200):
AC013461.1, AC027682.1, AC131097.4, ACSS1, ADAM12, ADAMTSL4, ADGRA2, AFF1, AK1, AMOTL1, ANGPT4, ANKRD28, ARHGEF6, ARMH1, ATP10D, ATP2B4, ATP8B4, BAHCC1, BMP1, BMP2K, CAPN3, CAT, CD164, CD34, CDK6,
CDYL2, CERKL, CGA, CGB3, CGB5, CGB8, CH17-472G23.4, CHSY1, CICP14, CITED2, CLEC11A, CLIP1, COBLL1, COL24A1, CPA3, CREB3L2, CRIM1, CSH1, CSH2, CSHL1, CSPG4P13, CUX1, CYP11A1, CYP19A1, DACT2,
DAPK1, DES, DLG5, DYNLT5, EBI3, EGFL7, ENDOU, EP400, ERG, ERVFRD-1, ERVV-1, ERVV-2, ERVW-1, ESYT2, ETV6, FAM117A, FATE1, FBN1, FHL1, FLT4, FNDC3B, FOSL2, FOXN3, FOXO4, FUT4,
GAB2, GATA4, GFI1, GH2, GLDN, GOLGA8J, GOLGA8M, GOLGA8N, GPR32, GPR78, GS1-600G8.4, GSE1, HHEX, HOXA10, HOXA9, HSD17B1, HSD3B1, HSPB8, HSPG2, HTRA1, HTRA3, HTRA4, INHBB, IRAK3, ISM2,
ITGA9, JCAD, KDM3B, KISS1, LAMA2, LATS2, LMO2, LMOD1, LNPEP, LVRN, MACF1, MACROH2A1, MAFK, MAN1C1, MED12, MED13L, MEF2D, MLXIP, MMP2, MSI2, MSRB3, MYB, MYBPC1, MYLK4, MYO18A,
MYOM3, NEK7, NPR3, NR2C2, NRIP1, NUTM2D, OBSCN, OR2C3, P2RX1, PAGE4, PAPPA, PAPPA2, PDE4DIP, PDPK2P, PGAM2, PLAC1, PPP1R27, PRKG1, PSG1, PSG11, PSG3, PSG4, PSG5, PSG6, PSG7,
PSG8, PSG9, RAB44, RALGAPA2, RASA1, RFLNB, RFX8, RHOBTB1, RP11-123K3.4, RP11-382B18.5, RP11-495P10.9, RREB1, RUNX1, RUNX2, SCARB1, SEMA3B, SERPINB1, SH3PXD2A, SH3TC2, SIGLEC6, SMARCA2, SMG1, SPN, SPTLC3, ST3GAL4,
STAC3, STING1, STS, STT3B, SVEP1, SVIL, TAB3, TACC2, TARBP1, TBC1D2B, TFPI2, TGFBRAP1, TNRC18, TOP2B, TPT1, TRIM40, TRIOBP, TRPV6, VGLL3, WT1, XYLT1, YBX3, YTHDF3, ZFAT, ZNF469
